Organism: Homo sapiens
Source: Harmonizome
Gene-phenotype associations extracted from published GWAS by automated text-mining

CD14, FLG, HLA-DQB1, HLA-DRB1, MCM6 (Peanut Hypersensitivity)
ACE, APOE (Alcohol Amnestic Disorder)
FOXP3, IL13 (Egg Hypersensitivity)
PTEN (Proteus Syndrome; OMIM mapping confirmed by DO. [SN]. (Human Disease Ontology, DOID_13482))
BMP2, EDA, EDA2R (Malocclusion, Angle Class I)
ALPL (Hypophosphatasia; OMIM mapping confirmed by DO. [SN]. (Human Disease Ontology, DOID_14213))
CHD7 (Choanal Atresia; OMIM mapping confirmed by DO. [SN]. (Human Disease Ontology, DOID_9574))
BDNF, F2, F5, MTHFR (Paresis; partial loss of power of voluntary movement in a muscle through injury or disease of it or its nerve supply (Mammalian Phenotype Ontology, MP_0000754))
ACE, KRAS (Pancreatic Pseudocyst; Cyst-like space not lined by epithelium and contained within the pancreas. Pancreatic pseudocysts are often associated with pancreatitis. (Human Phenotype Ontology, HP_0005206))
FOXE1, GLI3, IRF6, TFAP2A, TGFB3 (Syndactyly; A synostosis that results_in the fusion of two or more digits. (Human Disease Ontology, DOID_11193))
APOE, SLC16A1 (Ketosis; Presence of elevated levels of ketone bodies in the body. (Human Phenotype Ontology, HP_0001946))
F2, F5, MTHFR (Upper Extremity Deep Vein Thrombosis)
APOE, CYP2C9, F7, GGCX, VKORC1 (Vitamin K Deficiency)
CDKN1B, MEFV (Multiple Endocrine Neoplasia)
FAS, FOXL1, FOXL2 (Granulosa Cell Tumor)
APOE, BDNF, IL1A (Persistent Vegetative State)
IFNG, IL10, TLR4, TNF (Boutonneuse Fever; A spotted fever that has_material_basis_in Rickettsia conorii subsp conorii, which is transmitted_by dog tick (Rhipicephalus sanguineus). The infection has_symptom fever, has_symptom eschar (usually single), has_symptom regional adenopathy, has_symptom maculopapular rash on extremities. (Human Disease Ontology, DOID_14095))
BRAF, TP53 (Ganglioglioma; A cell type benign neoplasm that has_material_basis_in glial-type cells. (Human Disease Ontology, DOID_5078))
AXIN2, WNT11, WNT3, WNT5A, WNT8A, WNT9B (Dental Enamel Hypoplasia)
HLA-DRB1, IL1B, IL6, TNF (Glossitis, Benign Migratory)
BDNF, DRD4, HTT, SLC6A4 (MMPI)
DEFB1, DEFB4A, PRSS2, TLR2, TLR4 (Pancreatitis, Acute Necrotizing)
OTOF (Hearing Loss, Central)
ICAM1, MMP9, TLR4 (Neurocysticercosis; A taeniasis that results from ingestion of eggs or larvae of the Taenia solium tapeworm in undercooked pork or fecally contaminated food or water, which subsequently infect the central nervous system, heart, muscles, subcutaneous tissues, and eyes. Neurocysticercosis causes seizures, mental disturbances, focal neurologic deficits and intracerebral lesions. (Human Disease Ontology, DOID_10079))
IL1A, IL1B, LTF (Dental Calculus)
CLCN7, COL1A1, CYP19A1, ESR1, TCIRG1, VDR (Osteopetrosis; An osteosclerosis that has_material_basis_in lack of bone resorption which results_in abnormally hard and brittle bones. (Human Disease Ontology, DOID_13533))
ACE, F5, IL6, ITGB3, SERPINE1 (Blood Loss, Surgical)
HLA-DQB1 (Hypersomnolence, Idiopathic)
HNF1A (Glycosuria; An increased concentration of glucose in the urine. (Human Phenotype Ontology, HP_0003076))
KEAP1, NFE2L2 (Histiocytoma, Malignant Fibrous)

Collection: HuGE Navigator Gene-Phenotype Associations
